hydroxymethylbilane synthase activity
Macaca mulatta, Gene Ontology annotations

Catalysis of the reaction: H2O + 4 porphobilinogen = hydroxymethylbilane + 4 NH4.

Identifier: GO:0004418
Parent terms: is a transferase activity, transferring alkyl or aryl (other than methyl) groups
Aspect: molecular function
Evidence codes: IBA biological aspect of ancestor; IEA electronic annotation

Genes annotated directly (1):
- HMBS (hydroxymethylbilane synthase): enables, IEA; IBA
